Transcription factor: MTA3 (metastasis associated 1 family member 3)
Species: Homo sapiens
Database: TFLink, small-scale evidence

Targets (16):
- ZEB2 (zinc finger E-box binding homeobox 2): chromatin immunoprecipitation assay, inferred by curator [GTRD, IntAct_via_DoRothEA, ReMap]; PMID 26028330, 29126285, 27924024, 24234451
- SNAI1 (snail family transcriptional repressor 1): chromatin immunoprecipitation assay, inferred by curator [GTRD, ReMap, TRRUST]; PMID 23510993, 29087512, 29126285, 27924024
- NCOA3 (nuclear receptor coactivator 3): chromatin immunoprecipitation assay, inferred by curator [GTRD, IntAct_via_DoRothEA, ReMap]; PMID 26028330, 29126285, 27924024, 24234451
- ACTR6 (actin related protein 6): inferred by curator [IntAct_via_DoRothEA]; PMID 26028330, 24234451
- CGB7 (chorionic gonadotropin subunit beta 7): inferred by curator [TRRUST]; PMID 23510993, 29087512
- AURKAIP1 (aurora kinase A interacting protein 1): chromatin immunoprecipitation assay, inferred by curator [GTRD, IntAct_via_DoRothEA, ReMap]; PMID 26028330, 29126285, 27924024, 24234451
- MDM2 (MDM2 proto-oncogene): chromatin immunoprecipitation assay, inferred by curator [GTRD, IntAct_via_DoRothEA, ReMap]; PMID 26028330, 29126285, 27924024, 24234451
- POLR1F (RNA polymerase I subunit F): chromatin immunoprecipitation assay, inferred by curator [IntAct_via_DoRothEA, ReMap]; PMID 26028330, 29126285, 24234451
- TGFB1 (transforming growth factor beta 1): chromatin immunoprecipitation assay, inferred by curator [IntAct_via_DoRothEA, ReMap]; PMID 26028330, 29126285, 24234451
- KMT2E (lysine methyltransferase 2E (inactive)): chromatin immunoprecipitation assay, inferred by curator [GTRD, IntAct_via_DoRothEA, ReMap]; PMID 26028330, 29126285, 27924024, 24234451
- FN1 (fibronectin 1): inferred by curator [IntAct_via_DoRothEA]; PMID 26028330, 24234451
- MYC (MYC proto-oncogene, bHLH transcription factor): chromatin immunoprecipitation assay, inferred by curator [GTRD, IntAct_via_DoRothEA, ReMap]; PMID 26028330, 29126285, 27924024, 24234451
- CDH2 (cadherin 2): inferred by curator [IntAct_via_DoRothEA]; PMID 26028330, 24234451
- BCAS3 (BCAS3 microtubule associated cell migration factor): chromatin immunoprecipitation assay, inferred by curator [IntAct_via_DoRothEA, ReMap]; PMID 26028330, 29126285, 24234451
- ZNF217 (zinc finger protein 217): chromatin immunoprecipitation assay, inferred by curator [GTRD, IntAct_via_DoRothEA, ReMap]; PMID 26028330, 29126285, 27924024, 24234451
- CGB3;CGB5;CGB8: inferred by curator [TRRUST]; PMID 23510993, 29087512
